SRSF4 (Homo sapiens): relations recorded in MSigDB transcription factor motif sets

SRSF4 has its expression controlled by CBFA2T2; CBFA2T3; ELK1; GABPA; GABPB1; GABPB2; HNF4A; PITX2; PPARA; RUNX1; SF1; SP1; STAT1.